Organism: Saccharomyces cerevisiae S288C
Source: Gene Ontology annotations
Aspect: biological process
Evidence codes: IBA biological aspect of ancestor; IEA electronic annotation; IGI genetic interaction; IMP mutant phenotype

Genes annotated directly (5):
- AIR2 (TRAMP complex RNA-binding subunit): involved in, IGI with AIR1 PMID:15935758; IBA
- AIR1 (TRAMP complex RNA-binding subunit): involved in, IGI with AIR2 PMID:15935758; IBA
- RRP6 (exosome nuclease subunit RRP6): involved in, IMP PMID:16373491; IBA
- PAP2 (non-canonical poly(A) polymerase PAP2): involved in, IGI with TRF5 PMID:15935758; IMP PMID:15935758; IGI with RRP6 PMID:16373491; IEA
- TRF5 (non-canonical poly(A) polymerase TRF5): involved in, IGI with PAP2 PMID:15935758; IGI with RRP6 PMID:16373491; IEA

GO term: nuclear polyadenylation-dependent snoRNA catabolic process
The chemical reactions and pathways occurring in the nucleus and resulting in the breakdown of a small nucleolar RNA (snoRNA) molecule, initiated by the enzymatic addition of a sequence of adenylyl residues (polyadenylation) at the 3' end the target snoRNA.
Identifier: GO:0071036
Parent terms: is a sno(s)RNA catabolic process; is a nuclear RNA surveillance
